hsa-miR-548j-5p
Homo sapiens, DIANA-TarBase v9

Targets supported by Chimeric fragments (2):
EIF5B XPO4

Targets supported by HITS-CLIP (5):
PDE3B, RGS17, PRKAR2B, ECPAS, FOXJ3

Targets supported by HITS-CLIP, PAR-CLIP (2):
ANKIB1, TNPO1

Targets supported by PAR-CLIP (290):
OGFRL1 ZBTB18 RC3H2 MED28 PLEKHA8 RB1 CPEB4 TRA2B CBFB AKT3 PIAS1 CAV1 C2CD2 EFCAB14 STX16 SAR1A RBBP6 ATF1 KLF6 ZFP82 SH3PXD2A ETS1 FAM114A1 SGTB RCOR1
ATRN FNDC3B CDK6 PRKAA1 DR1 NME1 CFAP97 ANKHD1-EIF4EBP3 TPM4 MBD4 CD164 LPGAT1 RNF217 FGF2 DPP8 SYNE2 ZNF460 PHIP TNRC6B AMFR PTDSS1 NUDT21 EP300 ACIN1 TAB2
ZNF148 UBQLN1 TBC1D4 ARPC5 RUFY2 BACH1 PPM1A MARCHF6 CXXC4 TP53BP2 CBX3 RBM27 KHSRP UBE2J1 YAP1 MARCKS CLASP2 SMAD4 CDC42SE2 PXDN DECR1 PLAG1 AGO2 ARF1 IPMK
KLHL15 ARL8B PI4KB GPD2 NFE2L2 RGS1 SSH2 ARL6IP1 CCT4 ARID2 MTDH ZNF248 MOB1A ZNF664 NSD1 MYLIP SP1 G3BP2 PEG10 DCP1A SKA2 DENND4A SLC2A13 VMA21 ARMCX5-GPRASP2
UBE2R2 WDR91 ARID4A UBE3C CCNB1 GOLGA4 GID4 TRIM59 UBE2F CD2AP SLC15A4 SERTAD2 QKI ZNF850 BRWD1 PLS3 PSMB5 CDC73 GAN HGF MSL1 DYNC1LI2 UHMK1 ZMYND8 FNDC3A
JAG1 CASP3 DIDO1 PAPOLA TNIP2 HBP1 INPP5A ANP32B ADM KDM4A BMPR2 CSNK1G3 NUCKS1 ATP6V0D1 IL2RB PXK KLHL28 ARHGAP12 SLC38A2 TM7SF3 DDIT4 XPNPEP3 BIRC3 NRG4 IRF2
PHF6 AKAP10 HMGN3 SACK1D PRKAR1A ERH HIF1A ZNF800 DNAJB4 ARRDC3 ETFA CEBPD TUBA1B KLHL9 LNPEP ENTPD1 PALM2AKAP2 APPL1 FBXL5 ADAR TMTC3 GPCPD1 OAS2 KMT2A MEX3C
RAD23B REPS1 MTMR12 WTAP S1PR1 ERBIN OGT ATP5F1A PAICS TP53INP1 MFN1 SSBP1 DSE POLR2H BCLAF3 DICER1 ASB7 SPPL3 CNOT1 SPOPL GPR63 BRAF DRAM2 MBD6 KLHL14
MARCHF7 ATXN7L1 BRD2 YWHAG SLC39A1 CAPZA1 EPHA7 CEP104 ZNF644 PALB2 USO1 IRF4 RAP2C TTBK2 PDLIM5 SNX11 CORO1C HOXB3 LRRC59 SEL1L3 STXBP3 LTN1 MBNL1 MAP3K3 DUSP14
CAPZA2 PPFIA1 TAOK3 CREBZF SPIN1 RABGAP1L ACBD3 ZNF410 ZFAND5 TMEM59 HNRNPH3 MRFAP1 PRRC1 MDM2 OAZ2 DUSP7 YME1L1 STYX ARK2N STMN1 DNMBP ALYREF MIDEAS L3MBTL3 RIC1
NHLRC2 SOX9 BTG3 TRIB1 DEGS1 DYNLL2 LRP6 ANP32A ERGIC2 CARM1 BCL2L11 ZBTB20 STAT1 CCNT2 CSTF3 AZIN1 LATS2 MCM4 ZNF121 UBQLN2 SDE2 TOB1 EEA1 CPEB2 RAP1B
TAOK1 RPAP2 MED13L CHD5 DIS3 LARP4 ASH1L MAPK6 SRSF1 DHX15 RPS6KA3 PSMA4 GOLM2 WDR4 KAT6A
